Organism: Macaca mulatta
Source: Gene Ontology annotations
Aspect: biological process
Evidence codes: IEA electronic annotation

Genes annotated directly (2):
- EPDR1 (ependymin related 1): involved in, IEA
- QKI (QKI, KH domain containing RNA binding): involved in, IEA

GO term: myofibroblast contraction
The actin filament-based process in which cytoplasmic actin filaments slide past one another resulting in contraction of a myofibroblast.
Identifier: GO:1990764
Synonyms: MF contraction; MFB contraction
Parent terms: is a actin-mediated cell contraction
